Organism: Mus musculus
Source: Alliance of Genome Resources disease annotations
Evidence codes: IEA electronic annotation

Associated genes (1):
- Samd12 (sterile alpha motif domain containing 12): implicated via orthology, IEA based on SAMD12 (Hsa)

Disease: familial adult myoclonic epilepsy 1
A familial adult myoclonic epilepsy that has material basis in a heterozygous 5-bp repeat expansion in the SAMD12 gene on chromosome 8q24.11-q24.12.
Identifier: DOID:0111690
Synonyms: BAFME1; benign adult familial myoclonic epilepsy 1; benign adult familial myoclonic epilepsy, type 1; FAME1; familial cortical myoclonic tremor and epilepsy 1; familial cortical myoclonic tremor with epilepsy
Parent terms: is a autosomal dominant disease; is a familial adult myoclonic epilepsy
